Organism: Rattus norvegicus
Source: Gene Ontology annotations
Aspect: biological process
Evidence codes: ISO sequence orthology

Genes annotated directly (2):
- Sptlc2 (serine palmitoyltransferase, long chain base subunit 2): acts upstream of or within, ISO
- Sptlc1 (serine palmitoyltransferase, long chain base subunit 1): acts upstream of or within, ISO

GO term: sphinganine biosynthetic process
The chemical reactions and pathways resulting in the formation of sphinganine, D-erythro-2-amino-1,3-octadecanediol.
Identifier: GO:0046511
Synonyms: dihydrosphingosine biosynthesis; dihydrosphingosine biosynthetic process; sphinganine anabolism; sphinganine biosynthesis; sphinganine formation; sphinganine synthesis
Parent terms: is a sphinganine metabolic process; is a diol biosynthetic process; is a sphingoid biosynthetic process
